Organism: Homo sapiens
Source: Harmonizome dataset COSMIC Cell Line Gene Mutation Profiles
Set type: cell line
Association: gene-cell line associations by mutation of gene in cell line
Measurement: gene mutation by data aggregation

Genes (511):
A2M, AARS1, ABCC4, ABCC6, ABCC8, ACBD3, ACOX2, ACSS1, ACTL6A, ACTL7A, ACTR6, ADAMTS6, ADCY4, ADI1, ADNP, ADNP2, AGAP2, AGAP3, AGBL1, AGL, AHCY, AHI1, AKAP4, AKT3, ALG9,
ALOX15B, ANGPTL7, ANKIB1, ANO1, ANO4, ANXA6, AP2A1, AP3D1, AP5Z1, APC2, APOB, APPL2, ARHGAP31, ARHGEF38, ARHGEF4, ARID1A, ARID1B, ARID4B, ARSB, ASB14, ASPM, ATP10B, ATXN7, B3GAT1, BAHCC1,
BCKDK, BICRA, BIRC5, BIRC8, BRF2, BRINP2, BRPF1, C2CD2, C5, CACNA1B, CALR3, CCDC57, CCDC60, CCDC74A, CCNF, CD2, CDC45, CDH5, CDK9, CDKN1B, CEACAM5, CEP152, CEP290, CEP85L, CFAP46,
CFHR4, CHD4, CHD5, CHD6, CHL1, CHRM2, CIC, CIMIP2A, CKMT2, CLEC4M, CMYA5, CNTN1, CNTN5, COMMD9, CP, CPAP, CRABP2, CRACR2A, CRLF3, CRX, CSTF3, CYFIP2, CYP2A7, CYP2C9, CYP2S1,
DCAF4L1, DCDC1, DCPS, DGKG, DHX34, DHX38, DIS3, DISP1, DMAP1, DMTN, DNAH10, DNAH11, DNAH17, DNAH5, DNAJC30, DNER, DRC7, DSCAM, DST, DUOX2, ECE1, EFNA4, EGFL6, EIF2AK2, EIF3I,
ELP1, EP400, EPHA3, ERVW-1, ESPL1, ESR2, ETV6, EVPL, FAM171B, FANCM, FARP2, FASTKD1, FASTKD3, FAT1, FAT2, FBRS, FCHSD2, FCRL2, FDXACB1, FGD2, FGD4, FHAD1, FKBP8, FLG, FLRT3,
FOXJ1, FRAS1, FRMPD2, FUBP1, GABRA5, GABRD, GALR2, GAPDH, GARIN5B, GBP4, GCG, GFI1, GGNBP2, GIGYF1, GLS2, GOLGA7B, GOLGA8H, GPC5, GPR141, GPS1, GRB10, GRB2, GRIK4, GRINA, GSDMD,
GSTA5, GTF3C5, GUSB, HAGH, HELLS, HFM1, HGF, HIF3A, HIVEP3, HLA-C, HLA-DRB5, HNF4A, HNF4G, HPS1, HVCN1, HYDIN, IFT74, IGHMBP2, IL20, IL27RA, IL38, INSRR, INTS1, INTS2, INTS4,
IQGAP1, ISM1, ITGAD, ITGB1, KANK1, KAT14, KAT2B, KCNK1, KCNQ5, KCNT2, KDM4A, KDR, KIAA1671, KLF14, KLF17, KLK14, KLRB1, KNDC1, KPNA7, KRT39, LAMA1, LAMA2, LAMA5, LCE2A, LCMT2,
LCN9, LEFTY2, LEMD3, LILRA2, LLGL1, LMNTD1, LMTK2, LRBA, LRFN2, LRP1B, LRP3, LRRC15, LRRC32, LRRC37A2, LRRD1, LRRIQ3, LRRK1, LTBP3, LYPD4, LYZL1, LYZL2, MAP10, MAP1A, MAP2, MAP3K4,
MAP4, MAP9, MARF1, MBOAT7, MED12, MED26, MGMT, MMEL1, MMP15, MMP3, MNMIP1, MPDZ, MRE11, MROH2B, MTDH, MTF1, MTM1, MTMR12, MUC16, MUC17, MUC4, MUC5AC, MUC5B, MUS81, MUSK,
MXRA5, MYADM, MYBPC1, MYH2, MYO5C, MYO7A, MYO9A, NBEA, NCAM2, NCOA6, NDST2, NEK11, NKAIN3, NKPD1, NLGN2, NLRP11, NLRP12, NME7, NOMO1, NOTCH3, NPPB, NPR3, NRXN2, NUMA1, NUP210,
OAZ2, OBSCN, ODF2, OR10A4, OR10R2, OR2B11, OR2T10, OR2T27, OR4A16, OR4N2, OR52I1, OR52N5, OS9, OTOG, PAQR6, PARD3, PAX7, PCDHB10, PCDHGB4, PDAP1, PDE3B, PDE8B, PGBD1, PGR, PHLDB2,
PIBF1, PIK3CA, PKHD1L1, PKMYT1, PLA2G4E, PLCB3, PLEC, PLXDC2, PMPCB, PMVK, PNLIP, PNMA2, POLE, POLR3E, POU2F2, PPFIBP2, PPIH, PPM1M, PPP1R10, PPP1R15B, PPP2R3A, PPP4R1, PPP6R1, PPT2, PRF1,
PRLH, PRMT3, PRMT9, PRRC2A, PSG6, PSG9, PTPN14, PTPRN2, PTS, PWWP2A, QSOX1, RAB20, RAB27A, RAB3IL1, RALGAPA2, RANBP2, RAVER2, RBM43, REEP5, REPS2, RETREG3, RGS12, RGS3, RGS9, RIC3,
RIN3, RINT1, RNF144B, RNF214, RNF39, RP1L1, RRBP1, RXFP2, RXRB, RYR1, RYR3, SACS, SCN3A, SCNN1D, SDCBP2, SEC61A1, SERPINC1, SGO1, SH2D5, SIAE, SIPA1L3, SKOR1, SLC10A2, SLC17A7, SLC25A16,
SLC25A17, SLC2A8, SLC6A19, SLFN12, SLIT1, SMARCA2, SMPDL3B, SNX19, SON, SORCS1, SPANXD, SPATA31D1, SPATA31D4, SPIDR, SPIRE2, SPTBN2, SPTBN5, SRD5A1, SRGAP2, SRP68, SRRM1, SRRM2, SSH3, SSUH2, STAB1,
STARD13, STBD1, STK11IP, STK38L, STXBP5L, SYCE2, SYK, SYNC, SYNE1, SYNE2, SYNM, SYT10, TBC1D15, TC2N, TCERG1L, TCHH, TDP2, TEAD1, TEP1, TET2, TET3, TEX15, TEX19, TG, TGDS,
THBS1, TINF2, TLE6, TM4SF5, TMEM132C, TMEM132E, TMEM156, TMEM192, TMEM209, TMEM220, TMEM255B, TMEM71, TMTC1, TNC, TNFAIP6, TNNT2, TP53, TPCN1, TRIP13, TROAP, TRPM3, TTC21A, TTN, TUBAL3, TUBG1,
TULP4, TUT7, TXNDC11, UBE2S, UBIAD1, UBR5, UGT2A3, UMODL1, UPF1, USP42, VPS13C, VPS37B, VPS39, WDR64, WDR81, WDR87, WLS, WSB1, ZBTB47, ZC3H6, ZFHX4, ZFP36L1, ZIM2, ZNF181, ZNF205,
ZNF248, ZNF256, ZNF276, ZNF286A, ZNF44, ZNF613, ZNF737, ZNF835, ZNF844, ZSCAN31, ZSWIM5

Gene set: TCCSUP
disease: transitional cell carcinoma (Cell Line Ontology, CLO_0009283)
